HP_GLABELLAR_HEMANGIOMA
Homo sapiens, MSigDB 2026.2.Hs, Human Phenotype Ontology

Glabellar hemangioma

Exact source: HP:0001076

Members (5):
FZD2, LGI1, RRAS2, SLC26A2, TBX2
